# miR-19a (microRNA 19a)

Organism: Homo sapiens
Source: LncTarD

Negatively regulated targets (1):
- NBR2 (neighbor of BRCA1 lncRNA 2): Acute liver failure, sponge, cell autophagy(-);AMPK/PPARalpha signaling pathway(-); PMID 28586153
